Organism: Rattus norvegicus
Source: Reactome, Enrichment Map gene sets
Note: members projected from human orthologs

Genes (7):
- Il1f10 (interleukin 1 family member 10)
- Il1rap (interleukin 1 receptor accessory protein)
- Il1rl2 (interleukin 1 receptor-like 2)
- Il36a (interleukin 36, alpha)
- Il36b (interleukin 36, beta)
- Il36g (interleukin 36, gamma)
- Il36rn (interleukin 36 receptor antagonist)

Pathway: Interleukin-36 pathway
Identifier: R-RNO-9014826.1
